Gene set: 17483295-TableS1
Species: Homo sapiens
Database: Harmonizome dataset GeneSigDB Published Gene Signatures
Study: PMID:17483295
Link: http://genesigdb.org/genesigdb/signaturedetail.jsp?signatureId=17483295-TableS1
Set type: PubMedID
Association: gene-PubMedID associations by PubMedID of publication reporting gene signature
Measurement: association by data aggregation

Genes (122):
ADAMDEC1 ANKRD22 APOBEC3C APOC1 APOE ARHGEF11 ARHGEF3 AURKB BAX BBC3 BIRC5 BMP2KL C1QA C1QB CAPG CCL18 CCNA2 CCNB1 CCNG1 CD33 CD68 CDC20 CDC50A CDCA3 CDKN1A
CDKN2C CENPA CHI3L1 CIT CREG1 CTSC CTSD CTSZ CXCL10 CXCL11 CXCL9 DDB2 DHCR24 EDA2R ENPP2 EPB41L3 FAS FCER1G FCGR1A FDXR FTL FUCA1 FYB1 GADD45A GBP1
GBP5 GDF15 GLUL GPNMB HAAO HMOX1 IER5 IGSF6 IL18 ISG20 JAK2 KIF20A KIF22 KIF2C KIFC1 LAIR1 LGMN LILRB2 LILRB3 LILRB4 LIPA LOXL2 LST1 MCM4 MCM7
MDM2 MELK MGAT1 MS4A6A MS4A6E MYBL2 MYC NR1H3 PHGDH PHLDA3 PHPT1 PLA2G7 PLAU PLK1 PMAIP1 PSAP PTP4A1 RAB20 RAD51 RPS27L RRM2 SDC3 SESN1 SIGLEC8 SIGLEC9
SLAMF8 SLC40A1 SPAG5 SPC25 STARD4 STAT1 TCN2 TFEC TIGAR TK1 TLR4 TNFRSF10B TNFSF10 TNFSF13B TNFSF4 TNFSF8 TP53I3 TRIM22 TYROBP UBD UBE2C UBE2S
